# BRACHYDACTYLY, TYPE B1

Organism: Homo sapiens
Source: DisGeNET, all sources
Class: Congenital Abnormality

Score 0.3 or more (1):
- ROR2 (ROR family WNT receptor 2)

Score 0.1 to 0.3 (1):
- NOG (noggin)

Score below 0.1, mostly text-mined (4):
PARP1, CASP3, CASP9, COL11A2

UMLS: C1862112
